Organism: Homo sapiens
Source: CellMarker 2.0
Tissue: Fetal thymus
Condition: normal

Marker genes (2):
- CDH5 (cadherin 5): experiment (PMID 31604687)
- PECAM1 (platelet and endothelial cell adhesion molecule 1): experiment (PMID 31604687)

Cell type: Endothelial cell, Fetal thymus
Cell Ontology: CL:0000115
Papers: Single-Cell RNA Sequencing Resolves Spatiotemporal Development of Pre-thymic Lymphoid Progenitors and Thymus Organogenesis in Human Embryos. Immunity 2019 (PMID 31604687)
